# UDP-xylose transmembrane transporter activity

Organism: Sus scrofa
Source: Gene Ontology annotations
Aspect: molecular function
Evidence codes: IBA biological aspect of ancestor; IEA electronic annotation

Enables the transfer of UDP-xylose from one side of a membrane to the other. UDP-xylose is a substance composed of xylose in glycosidic linkage with uridine diphosphate.

Genes annotated directly (1):
- SLC35B4 (solute carrier family 35 member B4): enables, IBA; IEA

Identifier: GO:0005464
Parent terms: is a pyrimidine nucleotide-sugar transmembrane transporter activity
